N-acetyltransferase Activity (GO:0008080)
Homo sapiens, Enrichr library GO Molecular Function 2026

Set type: genes annotated to a Gene Ontology molecular function
Resource: http://www.geneontology.org/

Genes (16):
- AANAT (aralkylamine N-acetyltransferase)
- NAT10 (N-acetyltransferase 10)
- HGSNAT (heparan-alpha-glucosaminide N-acetyltransferase)
- SMARCE1 (SWI/SNF related BAF chromatin remodeling complex subunit E1)
- NAT2 (N-acetyltransferase 2)
- ESCO2 (establishment of sister chromatid cohesion N-acetyltransferase 2)
- NAA10 (N-alpha-acetyltransferase 10, NatA catalytic subunit)
- SAT2 (spermidine/spermine N1-acetyltransferase family member 2)
- NAT14 (N-acetyltransferase 14 (putative))
- ESCO1 (establishment of sister chromatid cohesion N-acetyltransferase 1)
- NAT1 (N-acetyltransferase 1)
- NAT8 (N-acetyltransferase 8 (putative))
- SAT1 (spermidine/spermine N1-acetyltransferase 1)
- NAA80 (N-alpha-acetyltransferase 80, NatH catalytic subunit)
- GNPNAT1 (glucosamine-phosphate N-acetyltransferase 1)
- SATL1 (spermidine/spermine N1-acetyl transferase like 1)
